Disease: Neonatal Pulmonary Hypertension
Species: Homo sapiens
Database: Rat Genome Database disease ontology annotations
Identifier: DOID:9003515
Synonyms: PHN
Parent terms: is a primary pulmonary hypertension; is a Infant, Newborn, Diseases
Evidence codes: IAGP association of genotype and phenotype

Genes annotated directly (1):
- CPS1 (carbamoyl-phosphate synthase 1): IAGP from ClinVar PMID:12655559; IAGP from ClinVar PMID:15164414; IAGP from ClinVar PMID:16199547; 4 more
